Organism: Candidozyma auris
Source: Gene Ontology annotations
Aspect: cellular component
Evidence codes: IEA electronic annotation

Genes annotated directly (1):
- B9J08_002206: located in, IEA

Further genes annotated to more specific terms (28):
B9J08_000023, B9J08_000206, B9J08_000269, B9J08_000602, B9J08_001790, B9J08_002371, B9J08_002401, B9J08_002865, B9J08_002998, B9J08_003069, B9J08_003093, B9J08_003344, B9J08_003473, B9J08_004411, B9J08_004731, B9J08_004936, B9J08_005282, CJI97_000209, CJI97_001576, CJI97_001657, CJI97_002563, CJI97_003141, CJI97_004340, CJI97_004720, CJI97_004765,
CJI97_004848, CJI97_004898, CJI97_004963

GO term: cytoplasmic vesicle
A vesicle found in the cytoplasm of a cell.
Identifier: GO:0031410
Parent terms: is a intracellular vesicle; part of cytoplasm
Child terms with annotated genes: endosome (11); Golgi-associated vesicle (8); transport vesicle (12); coated vesicle (16); endocytic vesicle (2); cytoplasmic vesicle membrane (17); secretory vesicle (1)
